PMC6858555-NIHMS1538428-supplement-3.xlsx-ST18-Unnamed 6 ST18
Homo sapiens, Enrichr library Rummagene transcription factors

Study: PMC6858555
Set type: gene sets mined from supplementary tables of open-access papers
Resource: https://rummagene.com/

Genes (110):
- ERBB4 (erb-b2 receptor tyrosine kinase 4)
- CHRNA5 (cholinergic receptor nicotinic alpha 5 subunit)
- BICC1 (BicC family RNA binding protein 1)
- ZNF518B (zinc finger protein 518B)
- SLC2A9 (solute carrier family 2 member 9)
- IGF2 (insulin like growth factor 2)
- TMEM171 (transmembrane protein 171)
- CMIP (c-Maf inducing protein)
- FBRSL1 (fibrosin like 1)
- H4C1 (H4 clustered histone 1)
- HNF4G (hepatocyte nuclear factor 4 gamma)
- GOLPH3L (golgi phosphoprotein 3 like)
- FTO (FTO alpha-ketoglutarate dependent dioxygenase)
- THBS1 (thrombospondin 1)
- UNC5CL (unc-5 family C-terminal like)
- SLC7A9 (solute carrier family 7 member 9)
- NRG4 (neuregulin 4)
- AAK1 (AP2 associated kinase 1)
- RERG (RAS like estrogen regulated growth inhibitor)
- HMGB1 (high mobility group box 1)
- H4C8 (H4 clustered histone 8)
- CASP9 (caspase 9)
- ZNF148 (zinc finger protein 148)
- UMOD (uromodulin)
- NEO1 (neogenin 1)
- GCKR (glucokinase regulator)
- H4C9 (H4 clustered histone 9)
- DDX1 (DEAD-box helicase 1)
- MECOM (MDS1 and EVI1 complex locus)
- H4C6 (H4 clustered histone 6)
- ATXN2 (ataxin 2)
- MC4R (melanocortin 4 receptor)
- R3HDM2 (R3H domain containing 2)
- NECTIN2 (nectin cell adhesion molecule 2)
- H4C5 (H4 clustered histone 5)
- PNPLA3 (patatin like domain 3, 1-acylglycerol-3-phosphate O-acyltransferase)
- MPPED2 (metallophosphoesterase domain containing 2)
- HOXD8 (homeobox D8)
- SLC17A1 (solute carrier family 17 member 1)
- MLXIPL (MLX interacting protein like)
- NRG1 (neuregulin 1)
- H4C3 (H4 clustered histone 3)
- CYP1A1 (cytochrome P450 family 1 subfamily A member 1)
- NIPAL1 (NIPA like domain containing 1)
- H4C2 (H4 clustered histone 2)
- SLC22A7 (solute carrier family 22 member 7)
- ESRP1 (epithelial splicing regulatory protein 1)
- IGF1R (insulin like growth factor 1 receptor)
- STC1 (stanniocalcin 1)
- DNAJC13 (DnaJ heat shock protein family (Hsp40) member C13)
- MBD5 (methyl-CpG binding domain protein 5)
- B4GALT1 (beta-1,4-galactosyltransferase 1)
- CUBN (cubilin)
- LRP2 (LDL receptor related protein 2)
- KDF1 (keratinocyte differentiation factor 1)
- EEIG1 (estrogen-induced osteoclastogenesis regulator 1)
- H4C14 (H4 clustered histone 14)
- WDR1 (WD repeat domain 1)
- H4C4 (H4 clustered histone 4)
- SKI (SKI proto-oncogene)
- USP38 (ubiquitin specific peptidase 38)
- RREB1 (ras responsive element binding protein 1)
- SLC47A2 (solute carrier family 47 member 2)
- TCF7L2 (transcription factor 7 like 2)
- A1CF (APOBEC1 complementation factor)
- KDM4B (lysine demethylase 4B)
- H4C16 (H4 histone 16)
- PDE4C (phosphodiesterase 4C)
- TRIM46 (tripartite motif containing 46)
- JAG1 (jagged canonical Notch ligand 1)
- UNCX (UNC homeobox)
- SLC16A9 (solute carrier family 16 member 9)
- ATP6V1B1 (ATPase H+ transporting V1 subunit B1)
- ARL6IP5 (ARF like GTPase 6 interacting protein 5)
- HNF1A (HNF1 homeobox A)
- CPS1 (carbamoyl-phosphate synthase 1)
- NCOA7 (nuclear receptor coactivator 7)
- SFMBT1 (Scm like with four mbt domains 1)
- TP53INP2 (tumor protein p53 inducible nuclear protein 2)
- SLC22A12 (solute carrier family 22 member 12)
- VEGFA (vascular endothelial growth factor A)
- HAO2 (hydroxyacid oxidase 2)
- CPT1C (carnitine palmitoyltransferase 1C)
- CLDN14 (claudin 14)
- TECPR1 (tectonin beta-propeller repeat containing 1)
- DACH1 (dachshund family transcription factor 1)
- SLC47A1 (solute carrier family 47 member 1)
- H4C13 (H4 clustered histone 13)
- KLC1 (kinesin light chain 1)
- H4C15 (H4 clustered histone 15)
- HLF (HLF transcription factor, PAR bZIP family member)
- FGF5 (fibroblast growth factor 5)
- HNF4A (hepatocyte nuclear factor 4 alpha)
- ABCG2 (ATP binding cassette subfamily G member 2 (JR blood group))
- TSKS (testis specific serine kinase substrate)
- SPP1 (secreted phosphoprotein 1)
- H4C11 (H4 clustered histone 11)
- SHLD2 (shieldin complex subunit 2)
- TMEM18 (transmembrane protein 18)
- BCAS3 (BCAS3 microtubule associated cell migration factor)
- MYO9A (myosin IXA)
- KLF15 (KLF transcription factor 15)
- RAI14 (retinoic acid induced 14)
- NSD1 (nuclear receptor binding SET domain protein 1)
- RELA (RELA proto-oncogene, NF-kB subunit)
- TAT (tyrosine aminotransferase)
- USP2 (ubiquitin specific peptidase 2)
- H4C12 (H4 clustered histone 12)
- PRKAG2 (protein kinase AMP-activated non-catalytic subunit gamma 2)
- INSR (insulin receptor)
